# growth cone

Organism: Drosophila melanogaster
Source: FlyBase phenotype annotations (phenotypic class, or the anatomical structure affected)

Genes whose perturbation gives this phenotype (8):
- dnc (dunce): Pde4<unspecified> PMID:12040051
- oc (ocelliless): oc<9> PMID:1997208
- beta-Spec (beta Spectrin): β-Spec<unspecified> PMID:17215305
- rut (rutabaga): Adcy1<unspecified> PMID:12040051
- lbm (late bloomer): lbm<Y13> PMID:8596956
- mmy (mummy): mmy<slm> (embryonic stage) PMID:28634210
- gek (genghis khan): gek<omb1080> PMID:22007130
- PRL-1 (PRL-1 phosphatase): PRL-1<2> (pharate adult stage) PMID:31048465
